GO term: protein localization to cell surface
Species: Caenorhabditis elegans
Database: Gene Ontology annotations
Description: A process in which a protein is transported to, or maintained in, a location within the external part of the cell wall and/or plasma membrane.
Identifier: GO:0034394
Synonyms: protein localisation at cell surface; protein localization at cell surface
Parent terms: is a intracellular protein localization
Aspect: biological process
Evidence codes: IBA biological aspect of ancestor; IMP mutant phenotype

Genes annotated directly (3):
- ric-3 (Resistance to inhibitors of cholinesterase protein 3): involved in, IMP PMID:11867529; IMP PMID:16466809; IBA
- apt-9 (ADP-ribosylation factor-binding protein GGA1): involved in, IBA
- aph-1 (Gamma-secretase subunit aph-1): involved in, IMP PMID:11792846; IMP PMID:12110170
